GO term: UDP-glucuronate biosynthetic process
Species: Bos taurus
Database: Gene Ontology annotations
Description: The chemical reactions and pathways resulting in the formation of UDP-glucuronate, a substance composed of glucuronic acid in glycosidic linkage with uridine diphosphate.
Identifier: GO:0006065
Synonyms: UDP-glucuronate anabolism; UDP-glucuronate biosynthesis; UDP-glucuronate formation; UDP-glucuronate synthesis
Parent terms: is a nucleotide-sugar biosynthetic process; is a carboxylic acid biosynthetic process; is a UDP-glucuronate metabolic process
Aspect: biological process
Evidence codes: IEA electronic annotation; ISS sequence or structural similarity

Genes annotated directly (1):
- UGDH (UDP-glucose 6-dehydrogenase): involved in, ISS; IEA
